eosinophilic esophagitis
Xenopus tropicalis, Alliance of Genome Resources disease annotations

An esophagitis characterized by inflammation involving eosinophils located in esophagus.

Identifier: DOID:13922
Synonyms: EE; EOE1; EOE2; Eosinophilic Chronic Esophagitides; Eosinophilic Chronic Esophagitis; Eosinophilic Esophagitides
Parent terms: is a esophagitis; is a Eosinophilia; is a Immediate Hypersensitivity
Evidence codes: IEA electronic annotation

Associated genes (7):
- cd40lg (CD40 ligand (TNF superfamily, member 5, hyper-IgM syndrome)): marker via orthology, IEA based on CD40LG (Hsa)
- capn14 (calpain 14): marker via orthology, IEA based on CAPN14 (Hsa)
- ankrd27 (ankyrin repeat domain 27): implicated via orthology, IEA based on ANKRD27 (Hsa)
- LOC100496615 (sialic acid-binding lectin): marker via orthology, IEA based on ANG (Hsa)
- tgfb1 (transforming growth factor beta 1): implicated via orthology, IEA based on TGFB1 (Hsa)
- pecam1 (platelet and endothelial cell adhesion molecule 1): marker via orthology, IEA based on PECAM1 (Hsa)
- XB5802829 (amphinase-4-like): marker via orthology, IEA based on ANG (Hsa)
